amsacrine CTD 00005396
Homo sapiens, Enrichr library DSigDB

Set type: genes related to a drug: targets, kinase assay hits, perturbation signatures and literature links
Resource: http://tanlab.ucdenver.edu/DSigDB/DSigDBv1.0/

Genes (35):
- ALB (albumin)
- ATAD5 (ATPase family AAA domain containing 5)
- ATXN2 (ataxin 2)
- BAX (BCL2 associated X, apoptosis regulator)
- BCL2 (BCL2 apoptosis regulator)
- CASP2 (caspase 2)
- CBX1 (chromobox 1)
- CCNA2 (cyclin A2)
- CCNB1 (cyclin B1)
- CCNE1 (cyclin E1)
- CYP1A2 (cytochrome P450 family 1 subfamily A member 2)
- CYP2C19 (cytochrome P450 family 2 subfamily C member 19)
- CYP2C9 (cytochrome P450 family 2 subfamily C member 9)
- CYP2D6 (cytochrome P450 family 2 subfamily D member 6 (gene/pseudogene))
- CYP3A4 (cytochrome P450 family 3 subfamily A member 4)
- DRD1 (dopamine receptor D1)
- EGF (epidermal growth factor)
- EHMT2 (euchromatic histone lysine methyltransferase 2)
- GLS (glutaminase)
- HSD17B10 (hydroxysteroid 17-beta dehydrogenase 10)
- KCNH2 (potassium voltage-gated channel subfamily H member 2)
- MAPK12 (mitogen-activated protein kinase 12)
- MDM2 (MDM2 proto-oncogene)
- MTOR (mechanistic target of rapamycin kinase)
- MYC (MYC proto-oncogene, bHLH transcription factor)
- NUCLEOLIN (nucleolin multifunctional protein)
- PRC1 (protein regulator of cytokinesis 1)
- RAD51 (RAD51 recombinase)
- RARB (retinoic acid receptor beta)
- TOP2A (DNA topoisomerase II alpha)
- TOP2B (DNA topoisomerase II beta)
- TP53 (tumor protein p53)
- TP53I3 (tumor protein p53 inducible protein 3)
- UBE2C (ubiquitin conjugating enzyme E2 C)
- WRN (WRN RecQ like helicase)
